Set: ANTXR2
Species: Homo sapiens
Database: Harmonizome dataset Pathway Commons Protein-Protein Interactions
Description: anthrax toxin receptor 2. This gene encodes a receptor for anthrax toxin. The protein binds to collagen IV and laminin, suggesting that it may be involved in extracellular matrix adhesion. Mutations in this gene cause juvenile hyaline fibromatosis and infantile systemic hyalinosis. Multiple transcript variants encoding different isoforms have been found for this gene. [provided by RefSeq, Mar 2009] (NCBI Entrez Gene Database, 118429)
Link: http://www.ncbi.nlm.nih.gov/gene/118429
Set type: interacting protein
Association: protein-protein associations from low-throughput or high-throughput protein-protein interaction data
Measurement: association by data aggregation

Genes (13):
COL4A2, COL4A3, COL4A4, COL4A5, FURIN, LAMB1, LAMC1, LGR4, LRP6, PDCD6IP, RPS27A, SMAD2, UBC
